GO term: purine nucleosidase activity
Species: Dictyostelium discoideum
Database: Gene Ontology annotations
Description: Catalysis of the reaction: a N-D-ribosylpurine + H2O = a purine + D-ribose.
Identifier: GO:0008477
Synonyms: purine nucleosidase reaction
Parent terms: is a hydrolase activity, hydrolyzing N-glycosyl compounds
Child terms with annotated genes: queuosine nucleosidase activity (1)
Aspect: molecular function
Evidence codes: IBA biological aspect of ancestor; IEA electronic annotation

Genes annotated directly (2):
- DDB_G0291478 (hypothetical protein): enables, IBA
- iunH (N-D-ribosylpurine ribohydrolase): enables, IEA; IBA

Further genes annotated to more specific terms (1):
- DDB_G0288723 (UPF0553 family protein)
